Brassica rapa: curated Gene Ontology annotations
Source: UniProt-GOA
Evidence codes: IMP mutant phenotype; ISS sequence or structural similarity

endoplasmic reticulum membrane (cellular component, GO:0005789)
- SAR1B (Small COPII coat GTPase SAR1B): located in, ISS
- SAR1A (Small COPII coat GTPase SAR1A): located in, ISS

auxin-activated signaling pathway (biological process, GO:0009734)
- A5JVD6 (F-box domain-containing protein): involved in, ISS
- BRAA08T35185Z (F-box domain-containing protein): involved in, ISS

floral organ structural organization (biological process, GO:0048450)
- M4D425 (Bifunctional inhibitor/plant lipid transfer protein/seed storage helical domain-containing protein): involved in, IMP PMID:25314222

positive regulation of TOR signaling (biological process, GO:0032008)
- A0A3P5Y7D0 (Binding protein): involved in, IMP PMID:32051250

GTPase activity (molecular function, GO:0003924)
- SAR1B: enables, ISS
- SAR1A: enables, ISS

inositol hexakisphosphate binding (molecular function, GO:0000822)
- A5JVD6: enables, ISS
- BRAA08T35185Z: enables, ISS
